Organism: Homo sapiens
Source: Human Phenotype Ontology gene annotations

Genes with this phenotype in their diseases (5):
- COL11A1 (collagen type XI alpha 1 chain): Stickler syndrome type 2 (OMIM:604841, 1/1)
- COL11A2 (collagen type XI alpha 2 chain): Autosomal recessive otospondylomegaepiphyseal dysplasia (ORPHA:1427)
- COL2A1 (collagen type II alpha 1 chain): Kniest dysplasia (ORPHA:485, very frequent)
- COL9A1 (collagen type IX alpha 1 chain): Stickler syndrome, type 4 (OMIM:614134, 4/4)
- ERBB3 (erb-b2 receptor tyrosine kinase 3): lethal congenital contracture syndrome 2 (OMIM:607598)

Phenotype: Degenerative vitreoretinopathy
Identifier: HP:0007964
Parent terms: is a Vitreoretinopathy
